Hypotension
Homo sapiens, Enrichr library DisGeNET

Set type: genes associated with a disease
Resource: https://www.disgenet.org

Genes (88):
- ADM (adrenomedullin)
- DRD1 (dopamine receptor D1)
- IL1B (interleukin 1 beta)
- ACE (angiotensin I converting enzyme)
- KYNU (kynureninase)
- REN (renin)
- VHL (von Hippel-Lindau tumor suppressor)
- PLAU (plasminogen activator, urokinase)
- HTR1D (5-hydroxytryptamine receptor 1D)
- AIP (AHR interacting HSP90 co-chaperone)
- HTR1B (5-hydroxytryptamine receptor 1B)
- GRIN2B (glutamate ionotropic receptor NMDA type subunit 2B)
- MAOA (monoamine oxidase A)
- EDN2 (endothelin 2)
- SCNN1B (sodium channel epithelial 1 subunit beta)
- SOX3 (SRY-box transcription factor 3)
- PRKAG2 (protein kinase AMP-activated non-catalytic subunit gamma 2)
- CAT (catalase)
- NR3C2 (nuclear receptor subfamily 3 group C member 2)
- CYP11B2 (cytochrome P450 family 11 subfamily B member 2)
- TBX19 (T-box transcription factor 19)
- POMC (proopiomelanocortin)
- AVP (arginine vasopressin)
- PDYN (prodynorphin)
- MEN1 (menin 1)
- NPPA (natriuretic peptide A)
- PRL (prolactin)
- SCNN1A (sodium channel epithelial 1 subunit alpha)
- TNF (tumor necrosis factor)
- SLC9A3 (solute carrier family 9 member A3)
- INS (insulin)
- CRH (corticotropin releasing hormone)
- CYP11A1 (cytochrome P450 family 11 subfamily A member 1)
- CDH23 (cadherin related 23)
- GLI2 (GLI family zinc finger 2)
- PLAT (plasminogen activator, tissue type)
- VIP (vasoactive intestinal peptide)
- ALB (albumin)
- RGS2 (regulator of G protein signaling 2)
- LTF (lactotransferrin)
- PROP1 (PROP paired-like homeobox 1)
- MAOB (monoamine oxidase B)
- BDKRB2 (bradykinin receptor B2)
- IL6 (interleukin 6)
- ADORA1 (adenosine A1 receptor)
- KNG1 (kininogen 1)
- IL1A (interleukin 1 alpha)
- OXT (oxytocin/neurophysin I prepropeptide)
- SOD1 (superoxide dismutase 1)
- CTF1 (cardiotrophin 1)
- CASR (calcium sensing receptor)
- NPPB (natriuretic peptide B)
- GNA11 (G protein subunit alpha 11)
- POU1F1 (POU class 1 homeobox 1)
- SCNN1G (sodium channel epithelial 1 subunit gamma)
- LMNB1 (lamin B1)
- GCG (glucagon)
- PNOC (prepronociceptin)
- UCN (urocortin)
- HESX1 (HESX homeobox 1)
- EDN3 (endothelin 3)
- GRIA1 (glutamate ionotropic receptor AMPA type subunit 1)
- MUC1 (mucin 1, cell surface associated)
- CNR1 (cannabinoid receptor 1)
- HSD3B2 (hydroxy-delta-5-steroid dehydrogenase, 3 beta- and steroid delta-isomerase 2)
- EDN1 (endothelin 1)
- NFKB2 (nuclear factor kappa B subunit 2)
- AGTR1 (angiotensin II receptor type 1)
- AGT (angiotensinogen)
- HRH1 (histamine receptor H1)
- ADRA2A (adrenoceptor alpha 2A)
- LHX4 (LIM homeobox 4)
- FGF1 (fibroblast growth factor 1)
- DDC (dopa decarboxylase)
- SERPINA6 (serpin family A member 6)
- RYR1 (ryanodine receptor 1)
- ADRA1B (adrenoceptor alpha 1B)
- ADORA2A (adenosine A2a receptor)
- TAC1 (tachykinin precursor 1)
- CLCNKB (chloride voltage-gated channel Kb)
- SLC25A20 (solute carrier family 25 member 20)
- NISCH (nischarin)
- IL2 (interleukin 2)
- OTX2 (orthodenticle homeobox 2)
- SAA1 (serum amyloid A1)
- DRD2 (dopamine receptor D2)
- IFNG (interferon gamma)
- GHRL (ghrelin and obestatin prepropeptide)
